Organism: Homo sapiens
Source: Harmonizome dataset DrugBank Drug Targets
Set type: drug
Association: protein-drug associations by manual literature curation
Measurement: association by literature curation

Genes (12):
- CHRM1 (cholinergic receptor muscarinic 1)
- CHRM2 (cholinergic receptor muscarinic 2)
- CYP2C8 (cytochrome P450 family 2 subfamily C member 8)
- CYP3A5 (cytochrome P450 family 3 subfamily A member 5)
- CYP3A7 (cytochrome P450 family 3 subfamily A member 7)
- SCN10A (sodium voltage-gated channel alpha subunit 10)
- SCN11A (sodium voltage-gated channel alpha subunit 11)
- SCN5A (sodium voltage-gated channel alpha subunit 5)
- SLC22A2 (solute carrier family 22 member 2)
- SLC6A2 (solute carrier family 6 member 2)
- SLC6A3 (solute carrier family 6 member 3)
- SLC6A4 (solute carrier family 6 member 4)

Gene list: Cocaine
A tropane alkaloid obtained from leaves of the South American shrub Erythroxylon coca. (Chemical Entities of Biological Interest Ontology, CHEBI_27958)
Link: http://www.drugbank.ca/drugs/DB00907
